Hypernasal voice
Homo sapiens, Enrichr library DisGeNET

Set type: genes associated with a disease
Resource: https://www.disgenet.org

Genes (60):
- AMER1 (APC membrane recruitment protein 1)
- ARVCF (ARVCF delta catenin family member)
- ATP6V0A2 (ATPase H+ transporting V0 subunit a2)
- BAG3 (BAG cochaperone 3)
- CAMKMT (calmodulin-lysine N-methyltransferase)
- COMT (catechol-O-methyltransferase)
- CRLF1 (cytokine receptor like factor 1)
- DGCR2 (DiGeorge syndrome critical region gene 2)
- DGCR6 (DiGeorge syndrome critical region gene 6)
- DGCR8 (DGCR8 microprocessor complex subunit)
- ESS2 (ess-2 spliceosome associated protein)
- GP1BB (glycoprotein Ib platelet subunit beta)
- HERC2 (HECT and RLD domain containing E3 ubiquitin protein ligase 2)
- HIRA (histone cell cycle regulator)
- IQSEC2 (IQ motif and Sec7 domain ArfGEF 2)
- JMJD1C (jumonji domain containing 1C)
- KANSL1 (KAT8 regulatory NSL complex subunit 1)
- LIFR (LIF receptor subunit alpha)
- LMNA (lamin A/C)
- MAGEL2 (MAGE family member L2)
- MED12 (mediator complex subunit 12)
- MEGF10 (multiple EGF like domains 10)
- MGME1 (mitochondrial genome maintenance exonuclease 1)
- MGP (matrix Gla protein)
- MKRN3 (makorin ring finger protein 3)
- MKRN3-AS1 (MKRN3 antisense RNA 1)
- MYH3 (myosin heavy chain 3)
- MYOT (myotilin)
- NALCN (sodium leak channel, non-selective)
- NDN (necdin, MAGE family member)
- NONO (non-POU domain containing octamer binding)
- NPAP1 (nuclear pore associated protein 1)
- PCNT (pericentrin)
- PHF8 (PHD finger protein 8)
- PPM1B (protein phosphatase, Mg2+/Mn2+ dependent 1B)
- PQBP1 (polyglutamine binding protein 1)
- PREPL (prolyl endopeptidase like)
- PWAR1 (Prader Willi/Angelman region RNA 1)
- PWRN1 (Prader-Willi region non-protein coding RNA 1)
- PYROXD1 (pyridine nucleotide-disulphide oxidoreductase domain 1)
- RREB1 (ras responsive element binding protein 1)
- SEC24C (SEC24 homolog C, COPII component)
- SELENON (selenoprotein N)
- SLC18A2 (solute carrier family 18 member A2)
- SLC3A1 (solute carrier family 3 member 1)
- SMS (spermine synthase)
- SNHG14 (small nucleolar RNA host gene 14)
- SNORD115-1 (small nucleolar RNA, C/D box 115-1)
- SNORD116-1 (small nucleolar RNA, C/D box 116-1)
- SNRPB (small nuclear ribonucleoprotein polypeptides B and B1)
- SNRPN (small nuclear ribonucleoprotein polypeptide N)
- SPG7 (SPG7 matrix AAA peptidase subunit, paraplegin)
- SRCAP (Snf2 related CREBBP activator protein)
- TBL1XR1 (TBL1X/Y related 1)
- TBX1 (T-box transcription factor 1)
- TFAP2A (transcription factor AP-2 alpha)
- UFD1 (ubiquitin recognition factor in ER associated degradation 1)
- UPF3B (UPF3B regulator of nonsense mediated mRNA decay)
- ZDHHC9 (zDHHC palmitoyltransferase 9)
- ZMPSTE24 (zinc metallopeptidase STE24)
